Organism: Homo sapiens
Source: Enrichr library ProteomicsDB 2020
Set type: proteins with high abundance in a cell line or tissue by mass spectrometry
Resource: https://www.proteomicsdb.org/

Genes (408):
ABCC1, ABCC3, ABCD1, ABCD4, ABHD10, ACADVL, ACO2, ACSL3, ADAT1, ADH6, AGPAT4, AGPS, AGTRAP, AHDC1, AHNAK, AHNAK2, AKR1C3, AKR1D1, ALCAM, ALDH18A1, ALDH7A1, ANPEP, ANXA1, ANXA2, ANXA4,
ANXA5, AP1S3, APLP2, ARFRP1, ARHGAP39, ARL15, ARMC10, ARSA, ASAH1, ASPDH, ASPH, ASRGL1, ATL3, ATP5F1A, ATP5F1C, ATP5F1D, ATP5MG, ATP5PB, ATP5PO, ATP6V0D2, B2M, B3GLCT, B4GALT7, BAK1, BARD1,
BCOR, BICD1, BPHL, BSG, C9orf43, CAMSAP2, CANX, CAPG, CAPS, CASZ1, CAT, CBFA2T2, CBR1, CBR3, CCPG1, CD151, CD44, CD70, CD81, CDC42, CDC42BPB, CES1, CES2, CHMP2B, CHP1,
CHPF2, CISD3, CKAP4, CLDN1, CLGN, COL12A1, COQ3, COQ5, COQ7, COX11, COX5A, CPD, CPNE2, CPQ, CRAT, CRIP2, CROCC, CSPP1, CTSD, CYB5B, CYB5R3, DAD1, DDRGK1, DECR1, DGKE,
DHRS2, DHRS4, DIABLO, DMD, DNAJC10, DNAJC5, DNLZ, DNM1L, DNM2, DOLK, DOLPP1, DPEP1, DPM1, EBAG9, ECHDC3, ECHS1, ECI1, EI24, ELMOD2, ENDOG, EOGT, EPB41L2, EPC1, EPHX1, ERAP2,
ERBB2, ERGIC2, ERP29, ESYT1, ETFA, ETFB, ETHE1, EVI5, EZR, FAAP100, FAM162A, FAR1, FBXL20, FBXO11, FCER1G, FER1L4, FGF2, FHIP1A, FHIP2B, FIGNL1, FKBP2, FUT8, FXN, G6PC3, GAA,
GANAB, GBA1, GLS, GNA11, GNB1, GOLGA7, GOT2, GPX8, GRB7, GTF2IRD1, HIBADH, HINT2, HKDC1, HSD17B12, HSD17B4, HSD17B8, HSDL2, HSP90B1, HSPA9, HSPE1, HTD2, IER3IP1, IFT20, IGFBP7, IKBIP,
IMPA2, ISCA1, ITGA3, ITGA6, ITGAV, ITGB1, ITGB8, ITM2B, KDELR1, KDELR2, KDELR3, KDM6A, KRTCAP2, KTN1, LAMP1, LAMP2, LARP6, LATS1, LCLAT1, LCP2, LDHA, LETM1, LMTK2, LONP1, LYRM2,
LYRM4, LYST, MACF1, MAN1A2, MAN2A2, MANSC1, MANSC4, MAPK15, MARCHF5, MAST2, MAVS, MBOAT2, MBOAT7, MCU, MFF, MGST2, MIMS2, MOB1A, MRC2, MREG, MSH5, MSRB2, MT-ATP6, MTCH2, MTFMT,
NCEH1, NCS1, NCSTN, NDEL1, NDUFA11, NENF, NGEF, NIPSNAP3A, NME3, NNMT, NRP1, NT5DC3, NUCB1, NUDT21, NUDT8, NUTF2, OCIAD2, P4HA1, P4HB, PC, PCYOX1, PDIA3, PECR, PEX13, PFN2,
PGRMC1, PGRMC2, PHF12, PHF21A, PHLDA1, PHLDA2, PIGG, PITPNM1, PKD2, PLAU, PLCD3, PLOD1, PLXNA2, PLXNB2, PNP, POFUT4, POLI, POP1, PPA2, PPIC, PPP1R1B, PRAF2, PRDX3, PSAP, PSENEN,
PTGIS, PTK7, PTPRG, PXMP2, PXMP4, PYGM, QPRT, RAB10, RAB11B, RAB14, RAB21, RAB23, RAB2A, RAB39A, RAB3D, RAB5C, RAB6A, RAB7A, RALB, RARS2, RDH11, RDX, REEP5, REST, RETSAT,
RGL2, RHOT1, RPN1, RPN2, RRAS, RRAS2, RTN1, RTN3, RUFY2, S100A10, S100A11, S100A13, S100A16, S100A2, S100A4, SCARB2, SCOC, SCP2, SDHD, SEC11A, SEC14L2, SEC61G, SEMA4B, SENP6, SFXN3,
SIGMAR1, SIK2, SIRT3, SIRT5, SLC16A3, SLC23A2, SLC25A1, SLC25A10, SLC25A11, SLC25A24, SLC25A29, SLC25A3, SLC25A6, SLC26A2, SLC30A1, SLC35B1, SLC3A2, SLC44A1, SLC75A1, SLC7A1, SNX3, SOD2, SRCAP, SREBF2, SSR1,
SSR4, STARD13, STARD3, STOML2, STX2, SUMF1, SUMO1, SYNE1, SYNGR1, SYNGR2, SYNJ2BP, TACO1, TBX3, THNSL1, TIMM50, TMED1, TMED10, TMED7, TMED9, TMEM134, TMEM167A, TMEM205, TMEM223, TMEM33, TMEM65,
TMX1, TMX3, TMX4, TNRC18, TNRC6C, TPCN1, TRERF1, TRIM58, TRMT2B, TSPAN1, TSPAN14, TSPAN15, TSPAN4, TTC12, TTC21B, TTC31, TTL, TWSG1, TXNDC12, UFL1, UGGT1, UGT1A6, UNC93B1, UQCR11, USP40,
VAMP3, VDAC1, VMP1, XRCC6, YARS2, YIPF2, ZBTB2, ZDHHC17

Set: Ovary SKOV-3 BTO:0000948 P001744
